# Focal impaired awareness motor seizure

Organism: Homo sapiens
Source: Human Phenotype Ontology gene annotations

A type of focal motor seizure in which awareness is partially or fully impaired at some point during the seizure.

Genes with this phenotype in their diseases (1):
- KCNH5 (potassium voltage-gated channel subfamily H member 5): developmental and epileptic encephalopathy 112 (OMIM:620537, 4/16)

Further genes annotated to more specific terms (3):
CACNA2D1 LAMC3 OTUD7A

Identifier: HP:0032712
Synonyms: Focal motor impaired awareness seizure
Parent terms: is a Focal impaired awareness seizure; is a Focal motor seizure
Child terms with annotated genes: Focal impaired awareness tonic seizure (1); Focal impaired awareness clonic seizure (1); Focal impaired awareness automatism seizure (1)
